Curated Gene Ontology annotations of one organism
Evidence codes: ISS sequence or structural similarity

mitochondrial inner membrane (cellular component, GO:0005743)
- MT-CYB (Cytochrome b): located in, ISS

Organism: Loxodontomys micropus
